Structure: hindlimb bud ectoderm
Species: Mus musculus
Database: Alliance of Genome Resources curated wild-type expression
Identifier: EMAPA:16780
Parent terms: part of hindlimb bud; part of limb ectoderm
Child terms with annotated genes: hindlimb bud apical ectodermal ridge (48); footplate ectoderm (49); future leg ectoderm (1)
Aspect: anatomical structure

Genes expressed here (43):
- Bmp7 (bone morphogenetic protein 7): (TS17, RNA in situ) PMID:7605753; (TS17, RNA in situ) PMID:7560881
- Casp8 (caspase 8): (TS17, RNA in situ) PMID:9729047
- Cd44 (CD44 antigen): (TS16, immunohistochemistry) PMID:9651475
- Cdh1 (cadherin 1): (TS19, immunohistochemistry) PMID:26220830
- Cdh3 (cadherin 3): (TS17, RNA in situ) PMID:15805154
- Chst11 (carbohydrate sulfotransferase 11): (TS16, RNA in situ) PMID:12351172
- Cyp26a1 (cytochrome P450, family 26, subfamily a, polypeptide 1): (TS19, RNA in situ) PMID:10354487
- Dgkq (diacylglycerol kinase, theta): (TS17, immunohistochemistry) PMID:24079595
- Dlx2 (distal-less homeobox 2): (TS17, immunohistochemistry) PMID:7965042; (TS16, RNA in situ) PMID:9651475
- Dync1i2 (dynein cytoplasmic 1 intermediate chain 2): (TS17, RNA in situ) PMID:10049579
- En1 (engrailed 1): (TS17, RNA in situ) PMID:12782276; (TS17, RNA in situ) PMID:18067586; 2 more
- Fgf20 (fibroblast growth factor 20): (TS17, RNA in situ) PMID:11900978
- Fgf4 (fibroblast growth factor 4): (TS19, RNA in situ) PMID:1531642
- Fgf8 (fibroblast growth factor 8): (TS16, RNA in situ) PMID:14526104; (TS16, RNA in situ) PMID:16788063; 9 more
- Fgf9 (fibroblast growth factor 9): (TS19, RNA in situ) PMID:28169396
- Fgfr2 (fibroblast growth factor receptor 2): (TS17, RNA in situ) PMID:10518547
- Fmn1 (formin 1): (TS17, RNase protection) PMID:9119367
- Gas1 (growth arrest specific 1): (TS19, knock-in reporter) PMID:36265686
- Gja1 (gap junction protein, alpha 1): (TS17, RNA in situ) PMID:9438343; (TS19, RNA in situ) PMID:9438343; 1 more
- Gli2 (GLI-Kruppel family member GLI2): (TS17, RNA in situ) PMID:11748151
- Hoxc10 (homeobox C10): (TS19, RNA in situ) PMID:9510030
- Igfbp2 (insulin-like growth factor binding protein 2): (TS16, RNA in situ) PMID:10926090
- Jag2 (jagged 2): (TS18, RNA in situ) PMID:9338782; (TS16, RNA in situ) PMID:9716668
- Lbh (limb-bud and heart): (TS17, RNA in situ) PMID:11336496
- Lmx1b (LIM homeobox transcription factor 1 beta): (TS17, RNA in situ) PMID:18067586
- Lrrtm1 (leucine rich repeat transmembrane neuronal 1): (TS16, RNA in situ) PMID:16860615
- Mapk1 (mitogen-activated protein kinase 1): (TS16, immunohistochemistry) PMID:12925581; (TS17, immunohistochemistry) PMID:12925581
- Mapk3 (mitogen-activated protein kinase 3): (TS16, immunohistochemistry) PMID:12925581; (TS17, immunohistochemistry) PMID:12925581
- Msx2 (msh homeobox 2): (TS16, RNA in situ) PMID:14526104; (TS16, RNA in situ) PMID:9651475; 1 more
- Ngf (nerve growth factor): (TS19, RNA in situ) PMID:8764654
- Notch1 (notch 1): (TS19, immunohistochemistry) PMID:16169548
- Por (cytochrome p450 oxidoreductase): (TS17, RNA in situ) PMID:10633870
- Ptch1 (patched 1): (TS19, RNA in situ) PMID:8647801; (TS17, RNA in situ) PMID:8647801
- Slitrk6 (SLIT and NTRK-like family, member 6): (TS17, RNA in situ) PMID:14643680
- Sp8 (trans-acting transcription factor 8): (TS17, RNA in situ) PMID:14526104
- Spred2 (sprouty-related EVH1 domain containing 2): (TS17, knock-in reporter) PMID:20882678
- Tead3 (TEA domain family member 3): (TS19, RNA in situ) PMID:9502435; (TS17, RNA in situ) PMID:11437454
- Tfap2a (transcription factor AP-2, alpha): (TS17, RNA in situ) PMID:17984226
- Trp63 (transformation related protein 63): (TS17, immunohistochemistry) PMID:26690418; (TS16, RNA in situ) PMID:14526104; 1 more
- Tspan5 (tetraspanin 5): (TS16, RNA in situ) PMID:11472858
- Wnt10b (WNT family member 10B): (TS19, RNA in situ) PMID:18364260
- Wnt3 (WNT family member 3): (TS19, RNA in situ) PMID:17904116
- Wnt7a (WNT family member 7A): (TS16, RNA in situ) PMID:9651475; (TS17, RNA in situ) PMID:16207730; 1 more

Further genes annotated to more specific terms (55):
Rspo2 Fras1 Gad1 Bmp4 Sik1 Sall1 Peg3 Klf4 Tbx3 Perp Hoxc11 Wnt10a Zfp503 Wnt5a Dock6 Msx1 Esyt3 Zfp704 Arhgap31 Plxdc2 Casp3 Fgf17 Dlx5 Etl4 Satb2
Igfbp5 Krt14 Pdgfra Lrp4 Pcsk5 Adamts3 Rai1 Bach2 Wnt11 Kcnh2 Hoxc12 Fndc3a Nav2 Snap91 Hoxc9 Dlx6 Neo1 Lrrk2 Foxn2 Jag1 Pcsk6 Axin2 Patz1 Sp6 Spry1
Shh Kirrel3 Kirrel1 Kremen1 Bmp2
